PRDM8 (Homo sapiens): relations recorded in curated interaction databases

PRDM8 interacts with DDX39A (BioGRID) [PMID 32393512]; MCM2 (BioGRID) [PMID 25963833]; NHLRC1 (BioGRID) [PMID 22961547].